GO term: neuron projection membrane
Species: Mus musculus
Database: Gene Ontology annotations
Description: The portion of the plasma membrane surrounding a neuron projection.
Identifier: GO:0032589
Parent terms: is a cell projection membrane; is a leading edge membrane; part of neuron projection
Child terms with annotated genes: axolemma (21); dendrite membrane (59); dendritic spine membrane (23); stereocilium membrane (8)
Aspect: cellular component
Evidence codes: IEA electronic annotation; ISO sequence orthology; ISS sequence or structural similarity

Genes annotated directly (4):
- Kcnc1 (potassium voltage gated channel, Shaw-related subfamily, member 1): located in, ISO; IEA
- Nradd (neurotrophin receptor associated death domain): located in, ISO
- Unc5a (unc-5 netrin receptor A): located in, ISS; ISO
- Stx4a (syntaxin 4A (placental)): located in, ISS; ISO

Further genes annotated to more specific terms (83):
Sptbn1, Adora2a, Itga8, Gabrg1, Shisa9, Chrna7, Ush2a, Gabra6, Slc12a5, Gabre, Gabarapl1, Dagla, Kcnb1, Atf4, Atp6ap2, Gabra3, Shisa8, Ripor2, Grin1, Atp2b1, Cacna1d, Mapt, Mcoln3, Hcn1, Gabrg2,
Kcnc4, Slc1a2, Grin2a, Trpv1, Gria2, Thy1, Akap5, Myo1d, Trpc2, Gabbr1, Hcn2, Reg1, Shisa6, Palm, Gabrg3, Gria1, Adora1, Vezt, Oprd1, Wls, Ppp1r9b, Shisa7, Gper1, Mapk8ip3, Mpp2,
Slc9a5, Tacr3, Clcn2, Kcnj11, Ank1, Adgrv1, Ngfr, Kcnc3, Sgce, Atp2b2, Robo2, Clrn2, Myo1c, Oprm1, Gabra1, Cacng8, Lrrc4c, Robo1, Drd1, Pkhd1l1, Ddn, Insr, Gabra2, Icam5, Kcnc2,
Lamp5, Gabra4, Epb41l3, Hpca, Gabra5, Atp1a3, Cntnap2, Kcnh1
